Organism: Schizosaccharomyces pombe
Source: PomBase single-locus phenotype annotations

Genes whose perturbation gives this phenotype (4):
- zip3 (ZIP zinc transporter 1): zip3delta (deletion, Substance quantification) PMID:18637840
- zhf1 (ER zinc importer, CDF family, Zhf1): zhf1delta (deletion, Substance quantification) PMID:18637840
- zip2 (zinc transporter): zip2delta (deletion, Substance quantification) PMID:18637840
- zrt1 (high-affinity Zn(2+) transporter Zrt1): zrt1delta (deletion, Substance quantification) PMID:18637840

Phenotype: normal cellular copper level
A cell phenotype observed in the vegetative growth phase of the life cycle in which the amount of copper ion measured in a cell is normal (i.e. indistinguishable from wild type).
Identifier: FYPO:0001536
Synonyms: normal cellular copper ion level; normal cellular copper level during vegetative growth
Parent terms: is a normal level of substance in cell during vegetative growth
